microRNA set: MT-RNR1
Species: Homo sapiens
Database: miEAA, NPInter mature

microRNAs (34):
- hsa-miR-221-3p
- hsa-miR-211-3p
- hsa-miR-487b-3p
- hsa-miR-296-3p
- hsa-miR-200a-5p
- hsa-miR-1224-3p
- hsa-miR-141-3p
- hsa-miR-551a
- hsa-miR-3529-5p
- hsa-miR-423-5p
- hsa-miR-590-3p
- hsa-miR-551b-5p
- hsa-miR-892c-3p
- hsa-miR-652-3p
- hsa-miR-335-3p
- hsa-miR-330-3p
- hsa-miR-1306-3p
- hsa-miR-6835-3p
- hsa-miR-204-3p
- hsa-miR-205-5p
- hsa-miR-410-3p
- hsa-miR-33a-3p
- hsa-miR-3184-3p
- hsa-miR-33b-3p
- hsa-miR-6884-5p
- hsa-miR-154-3p
- hsa-miR-129-5p
- hsa-miR-218-1-3p
- hsa-miR-340-5p
- hsa-miR-21-3p
- hsa-miR-22-3p
- hsa-miR-877-3p
- hsa-miR-379-3p
- hsa-miR-491-3p
